microRNA set: Cacna1c
Species: Mus musculus
Database: miEAA, miRTarBase mature

microRNAs (1):
mmu-miR-153-3p
